# otolithic lymph vessel

Organism: Danio rerio
Source: ZFIN single-gene phenotypes, by affected structure or process
Aspect: zebrafish anatomy

Facial lymphatic vessel that sprouts from the lateral facial lymph vessel.  The path lies  parallel to the posterior cerebral vein but is not in contact with a blood vessel.

Genes whose perturbation gives this phenotype (5):
- hhex (hematopoietically expressed homeobox): (decreased amount) hhex<s722/s722>; nz101Tg ZDB-PUB-180715-2
- kdr (kinase insert domain receptor (a type III receptor tyrosine kinase)): (has fewer parts of type endothelial cell) kdr<uq38bh/uq38bh>; nz101Tg; y7Tg ZDB-PUB-190822-13; (lacks parts or has fewer parts of type endothelial cell) kdr<uq38bh/uq38bh>; nz101Tg; y7Tg ZDB-PUB-190822-13
- flt4 (fms related receptor tyrosine kinase 4): (absent) flt4<um131/um131>; nz101Tg ZDB-PUB-160914-3; (absent) flt4<um200/um200>; nz101Tg ZDB-PUB-160914-3; (has fewer parts of type endothelial cell) flt4<hu4602/+>; nz101Tg; y7Tg ZDB-PUB-190822-13; 2 more
- vegfc (vascular endothelial growth factor c): (absent) vegfc<um18/um18>; nz101Tg ZDB-PUB-160914-3; (endothelial cell decreased amount) vegfc<hu5055/hu5055>; nz101Tg; y7Tg ZDB-PUB-170115-4
- mafba (MAF bZIP transcription factor Ba): (endothelial cell decreased amount) mafba<uq4bh/uq4bh>; nz101Tg ZDB-PUB-150809-5

Identifier: ZFA:0005838
Synonyms: otolithic lymphatic vessel
Parent terms: is a anatomical entity; is a lymph vessel; part of facial lymphatic network
